Highly expressed in Macrophage alveolar
Rattus norvegicus, miEAA, Cellular miRNAome Highly expressed mature

microRNAs (11):
rno-let-7b-5p, rno-let-7c-5p, rno-let-7f-5p, rno-miR-146b-5p, rno-miR-181a-5p, rno-miR-191a-5p, rno-miR-22-3p, rno-miR-30a-5p, rno-miR-378a-3p, rno-miR-423-3p, rno-miR-92a-3p
